Corneal cell, Skin
Homo sapiens, CellMarker 2.0

Papers: Single-cell transcriptome analysis of human skin identifies novel fibroblast subpopulation and enrichment of immune subsets in atopic dermatitis. The Journal of allergy and clinical immunology 2020 (PMID 32035984)
Tissue: Skin
Condition: normal

Marker genes (1):
- FLG (filaggrin): experiment (PMID 32035984)
